Organism: Mus musculus
Source: miEAA, GO Annotations indirect mature

microRNAs (97):
mmu-miR-200a-3p, mmu-miR-758-3p, mmu-miR-3572-3p, mmu-miR-295-3p, mmu-miR-1192, mmu-miR-466n-5p, mmu-miR-291a-3p, mmu-miR-146a-5p, mmu-miR-30a-5p, mmu-miR-329-3p, mmu-miR-326-3p, mmu-miR-669f-3p, mmu-miR-340-5p, mmu-let-7b-5p, mmu-miR-210-3p, mmu-miR-466j, mmu-miR-1b-5p, mmu-miR-741-3p, mmu-miR-467g, mmu-miR-294-3p, mmu-miR-669m-5p, mmu-miR-466d-5p, mmu-miR-324-3p, mmu-miR-466o-3p, mmu-miR-185-5p,
mmu-miR-466b-3p, mmu-miR-532-3p, mmu-miR-30e-5p, mmu-miR-7b-5p, mmu-miR-129-2-3p, mmu-miR-302d-3p, mmu-miR-675-3p, mmu-miR-466i-5p, mmu-miR-466i-3p, mmu-miR-743b-3p, mmu-miR-1896, mmu-miR-297a-5p, mmu-miR-136-5p, mmu-miR-181b-5p, mmu-miR-466f-3p, mmu-miR-30c-5p, mmu-miR-301b-3p, mmu-miR-669c-3p, mmu-miR-466h-5p, mmu-miR-19b-3p, mmu-miR-466d-3p, mmu-miR-297c-5p, mmu-miR-696, mmu-miR-882, mmu-miR-105,
mmu-miR-3064-5p, mmu-miR-760-3p, mmu-miR-302a-3p, mmu-miR-503-5p, mmu-miR-190a-5p, mmu-miR-34b-5p, mmu-miR-302b-3p, mmu-miR-466c-3p, mmu-miR-3065-5p, mmu-miR-672-3p, mmu-miR-330-5p, mmu-miR-467f, mmu-miR-5127, mmu-miR-181a-5p, mmu-miR-466m-3p, mmu-miR-466q, mmu-miR-129-1-3p, mmu-miR-297b-5p, mmu-miR-488-3p, mmu-miR-452-3p, mmu-miR-377-3p, mmu-miR-26a-5p, mmu-miR-149-5p, mmu-miR-204-5p, mmu-miR-24-3p,
mmu-miR-124-3p, mmu-miR-182-3p, mmu-miR-150-5p, mmu-miR-495-3p, mmu-miR-17-5p, mmu-miR-541-5p, mmu-miR-466l-5p, mmu-miR-362-3p, mmu-miR-297b-3p, mmu-miR-345-3p, mmu-miR-743a-3p, mmu-miR-3473a, mmu-miR-3085-3p, mmu-miR-466e-3p, mmu-miR-466k, mmu-miR-471-3p, mmu-miR-425-5p, mmu-miR-466p-3p, mmu-miR-15a-5p, mmu-miR-706, mmu-miR-466m-5p, mmu-miR-466a-3p

microRNA set: axonal fasciculation (GO:0007413)
